Organism: Homo sapiens
Source: Enrichr library Pfam InterPro Domains
Set type: genes whose proteins contain a domain or belong to a family
Resource: ftp://ftp.ebi.ac.uk/pub/databases/interpro/

Genes (15):
- CCNA1 (cyclin A1)
- CCNA2 (cyclin A2)
- CCNB1 (cyclin B1)
- CCNB2 (cyclin B2)
- CCNB3 (cyclin B3)
- CCND1 (cyclin D1)
- CCND2 (cyclin D2)
- CCND3 (cyclin D3)
- CCNE1 (cyclin E1)
- CCNE2 (cyclin E2)
- CCNF (cyclin F)
- CCNJ (cyclin J)
- CCNJL (cyclin J like)
- CCNO (cyclin O)
- IPR004367

Gene set: Cyclin C
